# abnormal renal morphology

Organism: Homo sapiens
Source: Harmonizome dataset HPO Gene-Disease Associations
Set type: phenotype
Association: gene-phenotype associations by mapping disease genes to disease phenotypes
Measurement: association by data aggregation

Any structural anomaly of the kidney. (Human Phenotype Ontology, HP_0012210)

Genes (517):
BBS5, CYP24A1, SIX5, AGXT, ETFB, IFT80, DGKE, TSC2, KDM6A, MOCS2, HSPG2, LTBP4, LIMK1, KCNE5, WAS, IFT140, FANCE, CPT1A, TMEM231, CFH, FANCM, AGTR1, MEFV, GBE1, ITGA3,
CDC73, NSMF, SLC3A1, PALB2, ESCO2, KMT2D, PROK2, SMOC1, PEX1, FREM2, CRTAP, ACE, VPS33B, PIK3R2, SF3B4, LHX1, FANCB, NSDHL, NEK1, GLIS2, PRTN3, RAF1, FANCI, BBS1, HSD17B4,
VDR, ALMS1, DSE, PCK2, SLC12A1, BSND, SC5D, PEX19, DYNC2I2, RECQL4, MT-TE, CACNA1D, COL4A1, ARX, MKKS, FLCN, HESX1, RRM2B, BBS12, AP2S1, MT-ND6, SDCCAG8, CA2, RAB3GAP2, CAMKMT,
WFS1, GDF3, COL4A3, DUSP6, PUF60, CLIP2, GPC4, APOE, SARS2, TMEM138, SCARB2, NEK8, RPGRIP1, BMPER, APRT, BCOR, CD96, RET, DCHS1, AIP, SMAD4, MT-TS1, SOX9, FAN1, B9D2,
COL4A4, FUZ, COG6, COQ2, PIGN, OCRL, FERMT1, PEX6, LMX1B, MNX1, TCTN2, PEX3, GNA11, REN, FANCL, GP1BB, RAB3GAP1, DNASE1L3, TFAP2A, MT-TW, PRPS1, ARHGDIA, MUC1, MOCS1, FGF23,
COL4A5, TBC1D24, TRIM32, SEMA3E, LRIG2, RAD21, ERCC4, FLNA, LRP2, SLC34A1, PPM1B, RAB18, FGFR1, SLC7A9, FOXC2, LZTFL1, MT-ND5, NSD1, NPHP4, THOC6, ADA, PIGA, SHANK3, PGM3, WDR35,
ATP6V1B1, HDAC4, BCS1L, ZIC3, DYNC2H1, PTPN22, IQCB1, JAM3, SLC6A20, WT1, ACSL4, WNT3, ITGA8, TBX3, BBIP1, MEOX1, AGT, MYO1E, BBS4, BBS7, BRCA2, CC2D2A, COQ6, ETFA, SETBP1,
PRKCSH, FAM20C, PEX12, WDR19, CDKN1C, FRAS1, HNF1B, ALG8, WASHC5, SPRY4, FGFR2, ZNF423, STS, ATRX, PEX2, KISS1R, RARB, CD2AP, NHERF1, PAX2, FLNB, HOGA1, NLRP3, SLC34A3, KANSL1,
POMT1, BBS2, GLIS3, SALL1, PIGL, SLX4, GLA, DYNC2I1, ACTN4, GRHPR, DIS3L2, MCPH1, BMP4, FAH, FOXF1, KCNQ1OT1, TBX22, FGF8, TRPC6, PRKCD, BAZ1B, SMC1A, SOX11, SEMA3A, WIPF1,
TCTN3, TSC1, CTNS, DNA2, VHL, PEX26, ARVCF, INF2, AHI1, VIPAS39, TBX15, C1QA, PIK3R1, IFT122, B3GLCT, SFTPC, SKIC3, NPHP1, KCTD1, ALPL, C4A, CCBE1, ELN, PTPRO, SLC22A12,
GDF6, COMT, SMC3, CLCN5, VANGL1, FN1, C1QB, RPL26, GLI3, MT-ND1, CEP41, PLCE1, STRA6, LRP5, SOX10, ABCD3, ARL6, LMNA, BUB3, CHN1, RMND1, SLC4A1, PQBP1, B3GNT1, LEMD3,
NFIX, ANKS6, ELP1, PTEN, GABRD, SIX6, TTC21B, APOL1, UMOD, UBR1, PMM2, BUB1, KIF1B, CLDN16, SMARCE1, KCNJ1, CYP27A1, PEX5, ACP5, FGF10, HGD, FEZF1, DHCR24, TACR3, ANOS1,
INSL3, NBN, GDF2, C3, CEP290, IFT43, CHD7, FGF20, XPNPEP3, STAT4, CFI, ROBO2, G6PC1, TP63, RNU4ATAC, KRT17, FANCC, ACTG2, FGFR3, SHH, IFT27, PKD1, RAI1, HOXD13, RAB40AL,
GATA3, PIEZO2, CEP164, AMMECR1, IFT172, WDR11, SLC6A19, PDE6D, ARID1A, NPHS1, ARID1B, RBM10, SKI, APOA1, FNBP4, HRAS, FAT4, TBL2, C1QC, BSCL2, KRAS, TBC1D20, NIPBL, STRADA, ARMC5,
ATP7B, MT-TS2, HLA-B, PEX11B, ACVRL1, HYLS1, PRDM16, MT-TF, TBX6, PIK3CA, HS6ST1, PTPN11, PKHD1, PTCH1, HDAC8, EVC2, ARNT2, PCK1, EYA1, INVS, FANCF, RIPK4, UFD1, SBDS, SEC63,
FAM111A, SI, MKS1, DKC1, EBP, CHRM3, EHMT1, SMARCB1, SDHD, HPSE2, SLC37A4, BBS10, INPP5E, FAM20A, SALL4, EVC, POR, FANCG, MT-CO1, TBX1, RBM8A, SIX1, TMEM67, TMEM237, PEX13,
PKD2, KCNAB2, BRIP1, IL23R, PIGT, PLG, PEX16, PLCD1, NPHP3, NF1, PEX14, FLRT3, ATP6V0A4, HMGA2, NOD2, SMARCAL1, MBTPS2, NOTCH2, DHCR7, FGF17, MT-TQ, HPRT1, GALNT3, TMEM216, EPG5,
GRIP1, FBN1, CLDN19, PEX10, WNT5A, CHST14, SOX17, FANCA, RPL11, TTC8, WNT4, PTH1R, RPGRIP1L, MT-CO2, BUB1B, MT-TK, FOS, H19, LPIN2, RAB23, SERPINH1, WDPCP, B9D1, RBBP8, CASR,
BBS9, ATP7A, ZMPSTE24, CSPP1, OFD1, AKT1, ETFDH, NAA10, ENG, LRP4, KAT6B, MT-TL1, ROR2, FLII, AGPAT2, RFC2, CCND2, MT-TH, SLC36A2, ANTXR1, SDHB, ERBB3, MT-ND4, SRCAP, HLA-DPB1,
FANCD2, SPINK5, HIRA, KL, PAX1, MASP1, AKT3, ABCC6, MRPS22, CFHR5, PHGDH, CEP57, CTLA4, GPC3, GTF2IRD1, CAV1, AMER1, IL12RB2, TNXB, TLR4, PROKR2, JAG1, LMNB2, ALDOB, XDH,
CPT2, CCNQ, G6PC3, LAMB2, NPHS2, IL17RD, RAD51C, MT-CO3, SMARCA4, RXFP2, MMUT, BRAF, GTF2I, IL10, CEP83, PREPL, PORCN

Link: http://compbio.charite.de/hpoweb/showterm?id=HP:0012210
